old mitotic spindle pole body
Nakaseomyces glabratus CBS 138, Gene Ontology annotations

The spindle pole body that exists in a cell prior to spindle pole body duplication. An old spindle pole body segregates to the daughter cell upon mitosis, and lacks active proteins involved in signaling exit from mitosis.

Identifier: GO:0071957
Synonyms: old SPB
Parent terms: is a mitotic spindle pole body
Aspect: cellular component
Evidence codes: IEA electronic annotation

Genes annotated directly: located in, IEA (8):
CAGL0D04620g, CAGL0F06391g, CAGL0G02805g, CAGL0H07535g, CAGL0I02464g, CAGL0I08899g, CAGL0J08888g, CAGL0L04136g
